Organism: Homo sapiens
Source: miEAA, GO Annotations indirect mature

microRNAs (5):
hsa-miR-24-3p, hsa-miR-769-5p, hsa-miR-26b-5p, hsa-miR-1-3p, hsa-miR-30a-5p

microRNA set: glycolytic process through glucose-6-phosphate (GO:0061620)
